Disease: apolipoprotein C-III deficiency
Species: Homo sapiens
Database: Rat Genome Database disease ontology annotations
Description: A cholesterol-ester transfer protein deficiency characterized by elevated levels of alpha-lipoprotein in the blood that has material basis in heterozygous mutation in the APOC3 gene on chromosome 11q23.3.
Identifier: DOID:0111370
Synonyms: APOC3-RELATED CONDITION; HALP2; hyperalphalipoproteinemia 2
Parent terms: is a autosomal dominant disease; is a cholesterol-ester transfer protein deficiency
Child terms with annotated genes: primary hypoalphalipoproteinemia 2 (2)
Evidence codes: EXP inferred from experiment; IAGP association of genotype and phenotype

Genes annotated directly (1):
- APOC3 (apolipoprotein C3): EXP from CTD; IAGP from ClinVar; IAGP from OMIM; 3 more

Further genes annotated to more specific terms (2):
APOA1, ABCA1
